Organism: Homo sapiens
Source: ScType database
Tissue: Stomach

Expressed markers (15):
CCL5 CD27 CD28 CD3D CD3E CD52 CD79B CHI3L2 ICOS KLRB1 NKG7 SIRPG THEMIS TRAT1 TRBC2

Cell type: Lymphoid cells, Stomach
